Organism: Homo sapiens
Source: Enrichr library Elsevier Pathway Collection
Set type: genes taking part in a curated pathway
Resource: http://www.transgene.ru/disease-pathways/

Genes (35):
- ATM (ATM serine/threonine kinase)
- ATRX (ATRX chromatin remodeler)
- BARD1 (BRCA1 associated RING domain 1)
- BRCA1 (BRCA1 DNA repair associated)
- BRCA2 (BRCA2 DNA repair associated)
- DNMT1 (DNA methyltransferase 1)
- FEN1 (flap structure-specific endonuclease 1)
- H2AX (H2A.X variant histone)
- HMGA2 (high mobility group AT-hook 2)
- LIG1 (DNA ligase 1)
- MECP2 (methyl-CpG binding protein 2)
- MLH1 (mutL homolog 1)
- MLH3 (mutL homolog 3)
- MRE11 (MRE11 double strand break repair nuclease)
- MSH2 (mutS homolog 2)
- MSH3 (mutS homolog 3)
- MSH6 (mutS homolog 6)
- MUTYH (mutY DNA glycosylase)
- NBN (nibrin)
- OGG1 (8-oxoguanine DNA glycosylase)
- PMS1 (PMS1 homolog 1, mismatch repair system component)
- PMS2 (PMS1 homolog 2, mismatch repair system component)
- POLB (DNA polymerase beta)
- POLE (DNA polymerase epsilon, catalytic subunit)
- PRKDC (protein kinase, DNA-activated, catalytic subunit)
- RAD50 (RAD50 double strand break repair protein)
- RAD51 (RAD51 recombinase)
- RBBP8 (RB binding protein 8, endonuclease)
- SMC1A (structural maintenance of chromosomes 1A)
- TP53BP1 (tumor protein p53 binding protein 1)
- WRN (WRN RecQ like helicase)
- XPC (XPC complex subunit, DNA damage recognition and repair factor)
- XRCC2 (X-ray repair cross complementing 2)
- XRCC5 (X-ray repair cross complementing 5)
- XRCC6 (X-ray repair cross complementing 6)

Gene set: Genes with Mutation in Cancer-Associated Dysregulated DNA Repair
